Organism: Schizosaccharomyces pombe
Source: PomBase single-locus phenotype annotations

Genes whose perturbation gives this phenotype (2):
- cwh43 (glycosylceramide biosynthesis protein): cwh43-G753R (amino_acid_mutation, Not assayed or wild type, Other) PMID:30072439
- egt1 (ergothioneine biosynthesis protein Egt1): egt1+ (wild_type, Overexpression, Substance quantification) PMID:24828577

Phenotype: increased cellular hercynylcysteine sulfoxide level during vegetative growth
A cell phenotype observed in the vegetative growth phase of the life cycle in which the amount of hercynylcysteine sulfoxide measured in a cell is higher than normal.
Identifier: FYPO:0003519
Synonyms: increased cellular hercynylcysteine sulphoxide level during vegetative growth; increased hercynylcysteine sulfoxide level during vegetative growth
Parent terms: is a increased level of substance in cell during vegetative growth
